# positive regulation of cellular extravasation

Organism: Canis lupus familiaris
Source: Gene Ontology annotations
Aspect: biological process
Evidence codes: IBA biological aspect of ancestor; IEA electronic annotation

Any process that activates or increases the frequency, rate, or extent of cellular extravasation.

Genes annotated directly (4):
- ADAM8 (ADAM metallopeptidase domain 8): involved in, IEA
- LYVE1 (lymphatic vessel endothelial hyaluronan receptor 1): involved in, IEA
- PLVAP (plasmalemma vesicle associated protein): involved in, IBA; IEA
- THY1 (Thy-1 cell surface antigen): involved in, IEA

Further genes annotated to more specific terms (6):
LOC119868795, A0A8I3S9C7, CCR2, FADD, CD99, XG

Identifier: GO:0002693
Synonyms: up regulation of cellular extravasation; up-regulation of cellular extravasation; upregulation of cellular extravasation
Parent terms: is a positive regulation of leukocyte migration; is a regulation of cellular extravasation
Regulates: positively regulates cellular extravasation
Child terms with annotated genes: positive regulation of neutrophil extravasation (4); positive regulation of T cell extravasation (2); positive regulation of monocyte extravasation (1)
